Organism: Mus musculus
Source: singleCellBase
Tissue: Olfactory epithelia

Markers, PMID 30482691 (2):
- Neurod1 (neurogenic differentiation 1)
- Neurog1 (neurogenin 1)

Cell type: Immediate neuronal precursor (inp), Olfactory epithelia
Papers: A Population of Navigator Neurons Is Essential for Olfactory Map Formation during the Critical Period
